Organism: Homo sapiens
Source: miEAA, miRPathDB GO Biological process mature

microRNAs (3):
- hsa-miR-9-5p
- hsa-miR-34c-5p
- hsa-miR-153-3p

microRNA set: cellular response to copper ion
